Organism: Homo sapiens
Source: KEA3, PhosD.All library
Content: substrates predicted by PhosD

Predicted substrates (65):
- PAK2 (p21 (RAC1) activated kinase 2)
- ABL1 (ABL proto-oncogene 1, non-receptor tyrosine kinase)
- PTK2 (protein tyrosine kinase 2)
- KDM1A (lysine demethylase 1A)
- ASAP1 (ArfGAP with SH3 domain, ankyrin repeat and PH domain 1)
- MLXIP (MLX interacting protein)
- ZEB2 (zinc finger E-box binding homeobox 2)
- MTA1 (metastasis associated 1)
- CDK6 (cyclin dependent kinase 6)
- PRKCB (protein kinase C beta)
- SH3GLB1 (SH3 domain containing GRB2 like, endophilin B1)
- LMO4 (LIM domain only 4)
- SIX3 (SIX homeobox 3)
- CD2AP (CD2 associated protein)
- FER (FER tyrosine kinase)
- FYN (FYN proto-oncogene, Src family tyrosine kinase)
- HIF1A (hypoxia inducible factor 1 subunit alpha)
- MLXIPL (MLX interacting protein like)
- PXN (paxillin)
- GRB2 (growth factor receptor bound protein 2)
- PRKCD (protein kinase C delta)
- PAK1 (p21 (RAC1) activated kinase 1)
- ATR (ATR checkpoint kinase)
- CDK7 (cyclin dependent kinase 7)
- CTTN (cortactin)
- MYF6 (myogenic factor 6)
- ABI1 (abl interactor 1)
- MLX (MAX dimerization protein MLX)
- SYK (spleen associated tyrosine kinase)
- ASAP2 (ArfGAP with SH3 domain, ankyrin repeat and PH domain 2)
- MYOG (myogenin)
- PRKCE (protein kinase C epsilon)
- GNA12 (G protein subunit alpha 12)
- MXD4 (MAX dimerization protein 4)
- TEC (tec protein tyrosine kinase)
- FHL1 (four and a half LIM domains 1)
- CSNK1G2 (casein kinase 1 gamma 2)
- MTA2 (metastasis associated 1 family member 2)
- LRRK2 (leucine rich repeat kinase 2)
- ABL2 (ABL proto-oncogene 2, non-receptor tyrosine kinase)
- SH3PXD2A (SH3 and PX domains 2A)
- BTK (Bruton tyrosine kinase)
- SH3KBP1 (SH3 domain containing kinase binding protein 1)
- MET (MET proto-oncogene, receptor tyrosine kinase)
- ARAF (A-Raf proto-oncogene, serine/threonine kinase)
- MNT (MAX network transcriptional repressor)
- MYLK (myosin light chain kinase)
- CHD7 (chromodomain helicase DNA binding protein 7)
- GSK3B (glycogen synthase kinase 3 beta)
- MYOD1 (myogenic differentiation 1)
- SNAP23 (synaptosome associated protein 23)
- MXD1 (MAX dimerization protein 1)
- PRKCA (protein kinase C alpha)
- SHANK2 (SH3 and multiple ankyrin repeat domains 2)
- TNK2 (tyrosine kinase non receptor 2)
- TJP1 (tight junction protein 1)
- EGFR (epidermal growth factor receptor)
- LIMS1 (LIM zinc finger domain containing 1)
- GNA13 (G protein subunit alpha 13)
- MAP3K5 (mitogen-activated protein kinase kinase kinase 5)
- NCK2 (NCK adaptor protein 2)
- DNMT1 (DNA methyltransferase 1)
- SRC (SRC proto-oncogene, non-receptor tyrosine kinase)
- CSK (C-terminal Src kinase)
- SRPK1 (SRSF protein kinase 1)

Kinase: STYK1 (STY kinase 1)
